Organism: Homo sapiens
Source: Harmonizome dataset NURSA Protein-Protein Interactions
Set type: interacting protein
Association: protein-protein associations by co-occurrence of proteins in complexes recovered using IP-MS
Measurement: protein complex by immuno-precipitation followed by mass spectrometry

Genes (5):
- MED4 (mediator complex subunit 4)
- MED12 (mediator complex subunit 12)
- MED24 (mediator complex subunit 24)
- MED17 (mediator complex subunit 17)
- MED23 (mediator complex subunit 23)

Gene set: MED13
mediator complex subunit 13. This gene encodes a component of the mediator complex (also known as TRAP, SMCC, DRIP, or ARC), a transcriptional coactivator complex thought to be required for the expression of almost all genes. The mediator complex is recruited by transcriptional activators or nuclear receptors to induce gene expression, possibly by interacting with RNA polymerase II and promoting the formation of a transcriptional pre-initiation complex. The product of this gene is proposed to form a sub-complex with MED12, cyclin C, and CDK8 that can negatively regulate transactivation by mediator. [provided by RefSeq, Jul 2008] (NCBI Entrez Gene Database, 9969)
Link: http://www.ncbi.nlm.nih.gov/gene/9969
